Factor: GLI2 (GLI family zinc finger 2) (part 1 of 2)
Species: Homo sapiens
Database: GTRD 20.06
Method: at least one ChIP-seq meta-cluster of the factor in the promoter, -1000 to +100 bp from the transcription start site

Bound genes (4037):
A2M-AS1, AAAS, AADAT, AAK1, AAMDC, AANAT, AARS1, AARS2, AARSD1, AATF, ABCA11P, ABCA17P, ABCA3, ABCA7, ABCB8, ABCC13, ABCC3, ABCF1, ABCF2, ABHD13, ABHD14A-ACY1, ABHD14B, ABHD17A, ABHD18, ABHD2,
ABLIM1, ABLIM2, ABT1, AC002310.4, AC004053.1, AC004771.4, AC004825.2, AC004839.2, AC005280.1, AC005342.1, AC005523.1, AC005786.2, AC007663.3, AC008735.2, AC008738.1, AC008763.1, AC008897.2, AC009097.4, AC009133.2, AC009133.4, AC010198.1, AC010271.2, AC010319.3, AC010504.1, AC010761.2,
AC010761.5, AC011445.2, AC012150.1, AC012313.9, AC012615.1, AC013394.1, AC013565.3, AC015795.1, AC015802.4, AC016257.1, AC016738.1, AC016773.1, AC017083.1, AC018653.1, AC020765.2, AC022098.4, AC024267.6, AC024575.1, AC024651.2, AC025766.1, AC027307.1, AC027449.1, AC027644.3, AC040914.1, AC051619.8,
AC053503.5, AC067930.1, AC068473.5, AC069213.1, AC079949.1, AC079949.2, AC083843.2, AC083880.1, AC084018.2, AC087235.2, AC087276.2, AC087388.1, AC090360.1, AC090607.5, AC091271.1, AC092142.2, AC092720.1, AC092944.1, AC093904.1, AC096649.1, AC097358.2, AC100778.3, AC100793.2, AC103724.3, AC103925.1,
AC104534.1, AC106874.1, AC113398.2, AC124067.1, AC124067.2, AC127002.2, AC133552.5, AC134682.1, AC135048.3, AC135050.5, AC135178.4, AC137630.3, AC138466.1, AC145285.3, AC231533.1, AC239800.2, AC245052.1, ACAA1, ACAA2, ACAD10, ACAD8, ACADS, ACADSB, ACADVL, ACAP3,
ACAT2, ACHE, ACIN1, ACOT8, ACOX3, ACSL3, ACSS2, ACTN1, ACTN1-DT, ACTR5, ACTR6, ACTR8, ACVR1, ACYP1, ACYP2, ADAM11, ADAMTS7P4, ADAMTSL5, ADAP1, ADAR, ADAT1, ADCK2, ADCY9, ADGRA3, ADGRE2,
ADGRL2, ADHFE1, ADISSP, ADK, ADNP, ADPGK, AF111167.1, AF129075.2, AFF1, AFF4, AFF4-DT, AFG1L, AFG2B, AFG3L2, AGAP2-AS1, AGBL3, AGBL5, AGBL5-AS1, AGPAT1, AGPAT3, AGPAT4, AGPAT5, AGPS, AGPS-DT, AHCTF1,
AHCYL1, AHCYL2, AIRIM, AJUBA, AK2, AKAP10, AKAP11, AKAP13, AKIP1, AKIRIN1, AKR1A1, AKR1D1, AKT2, AKTIP, AL020996.1, AL020997.2, AL031665.2, AL033384.1, AL034374.1, AL049648.1, AL049780.2, AL080276.2, AL109811.4, AL118558.3, AL121578.3,
AL121820.2, AL121829.2, AL136131.3, AL137856.1, AL138760.1, AL157400.5, AL158152.2, AL158835.2, AL161756.1, AL162171.1, AL162464.1, AL353708.3, AL353771.1, AL356019.1, AL356488.2, AL358472.4, AL358790.1, AL359397.1, AL360012.1, AL391069.3, AL445490.1, AL450344.3, AL451042.1, AL451085.1, AL512598.1,
AL512791.1, AL592431.1, AL627171.1, AL645608.1, AL731577.2, ALAD, ALDH1A2, ALDH3A2, ALDH4A1, ALDH6A1, ALDOA, ALG1, ALG11, ALG13, ALG2, ALG5, ALKBH2, ALKBH5, ALKBH6, ALKBH7, AMD1, AMZ2P1, ANAPC1, ANAPC2, ANAPC4,
ANAPC5, ANGPTL6, ANK3, ANKEF1, ANKFY1, ANKHD1, ANKHD1-DT, ANKHD1-EIF4EBP3, ANKK1, ANKMY2, ANKRD13A, ANKRD13C, ANKRD13C-DT, ANKRD13D, ANKRD17, ANKRD19P, ANKRD22, ANKRD24, ANKRD27, ANKRD40CL, ANKRD46, ANKRD54, ANKS1A, ANKZF1, ANLN,
ANP32A, ANP32B, ANXA2, ANXA4, AOAH, AP001160.3, AP001178.1, AP001267.2, AP001412.1, AP001437.1, AP002478.2, AP005329.3, AP005432.2, AP1AR, AP1G1, AP2M1, AP2S1, AP3D1, AP3M2, AP3S1, AP5Z1, APBB2, APBB3, APEH, APMAP,
APTR, APTX, AQP6, ARAP1, ARB2A, AREG, ARF1, ARF3, ARFIP1, ARFIP2, ARHGAP11B-DT, ARHGAP19, ARHGAP19-SLIT1, ARHGAP26, ARHGAP5, ARHGEF1, ARHGEF19, ARHGEF28, ARHGEF3, ARHGEF38, ARHGEF9, ARID1A, ARID1B, ARID4A, ARID4B,
ARL1, ARL14, ARL5B, ARL6IP1, ARMC1, ARMC2, ARMH4, ARPC5L, ARRDC3, ARRDC3-AS1, ARRDC4, ARSK, ARV1, ARVCF, ASAH2B, ASAP2, ASB13, ASB8, ASCC1, ASH1L, ASH2L, ASIC1, ASNSD1, ASPH, ASPM,
ASXL1, ATAD2, ATAD3A, ATAD3B, ATAD5, ATE1, ATF1, ATF2, ATF4, ATF6B, ATF7, ATF7-NPFF, ATF7IP, ATF7IP2, ATG10, ATG101, ATG12, ATG16L2, ATG4C, ATG5, ATG9A, ATL2, ATL3, ATM, ATOSB,
ATP10B, ATP10D, ATP5F1B, ATP5MC1, ATP5MJ, ATP5PB, ATP5PO, ATP6AP1, ATP6AP1-DT, ATP6V0C, ATP6V0D1, ATP6V0D1-DT, ATP6V1C1, ATP6V1D, ATP7B, ATP8A1, ATP8B2, ATP8B3, ATP9B, ATPAF2, ATRAID, ATXN1L, ATXN2, ATXN2L, AVPI1,
AXDND1, AZI2, AZIN2, B3GALNT2, B3GAT3, B3GLCT, B3GNT4, B4GALT2, B4GAT1, B4GAT1-DT, B9D1, BACC1, BAIAP3, BANP, BATF, BBS2, BBS4, BBS9, BCAP29, BCAR3, BCAS2, BCAS3, BCAT1, BCAT2, BCCIP,
BCDIN3D-AS1, BCKDHA, BCKDHB, BCL10, BCL2L14, BCL2L2, BCL2L2-PABPN1, BCL7B, BDNF-AS, BDP1, BECN1, BHLHE40, BIN3, BIRC2, BIRC3, BIRC5, BKGD, BLOC1S1, BLOC1S2, BLOC1S4, BLVRB, BLZF1, BMAL1, BMERB1, BMP7,
BNIP3L, BOD1, BOD1L1, BORCS7, BPGM, BRAF, BRAP, BRCA1, BRD2, BRD3OS, BRF1, BRI3BP, BRIP1, BRIX1, BRMS1L, BRPF1, BRSK1, BTAF1, BTBD18, BTBD8, BTD, BTNL8, BUB1B, BUD13, BUD13-DT,
BUD31, BX284668.6, BZW1, BZW2, C10orf88, C12orf76, C14orf119, C14orf93, C15orf61, C16orf95, C16orf95-DT, C18orf32, C18orf54, C19orf25, C19orf38, C19orf73, C1D, C1orf159, C1orf220, C1orf35, C1orf74, C1QL4, C21orf58, C21orf91, C2CD3,
C2CD5, C2orf68, C2orf76, C3orf52, C4orf33, C4orf36, C6orf89, C7orf57, C8orf44, CA13, CAAP1, CABIN1, CABLES2, CACFD1, CACNA2D4, CACNB3, CACTIN, CACUL1, CALCOCO1, CALCOCO2, CALU, CAMK2D, CAMKMT, CAMSAP2, CAMTA1,
CANT1, CANX, CAPN10, CAPN8, CAPNS1, CAPRIN2, CAPS2, CARD19, CARD8, CARD8-AS1, CARNMT1, CASC2, CASC3, CASKIN2, CASP10, CASP6, CASP9, CAST, CBFB, CBL, CBX3, CBX4, CBX8, CC2D2B, CCAR2,
CCBE1, CCDC12, CCDC121, CCDC124, CCDC125, CCDC126, CCDC127, CCDC134, CCDC137, CCDC138, CCDC146, CCDC15, CCDC159, CCDC163, CCDC191, CCDC192, CCDC22, CCDC24, CCDC32, CCDC34, CCDC42, CCDC51, CCDC59, CCDC61, CCDC86,
CCDC9, CCHCR1, CCM2, CCN1, CCNB1, CCNB1IP1, CCNB2, CCNB3, CCND2, CCND3, CCNL2, CCNT1, CCP110, CCSER1, CCT2, CCT3, CCT4, CCT8, CD27-AS1, CD55, CD72, CDC14B, CDC25C, CDC37L1, CDC37L1-DT,
CDC42SE1, CDC50A, CDC5L, CDC6, CDC73, CDCA2, CDCA5, CDCA7L, CDH1, CDH13-AS2, CDH17, CDH24, CDK11B, CDK12, CDK18, CDK2AP2, CDK4, CDK5, CDK5RAP2, CDK5RAP3, CDKL1, CDKL3, CDKN2C, CDKN2D, CDKN3,
CDNF, CDON, CDPF1, CDR2, CDR2-DT, CEMIP, CEMP1, CENPC, CENPL, CENPO, CENPP, CENPT, CENPU, CEP120, CEP128, CEP131, CEP135, CEP162, CEP170, CEP295, CEP41, CEP68, CEP76, CEP83, CEP83-DT,
CEP89, CERK, CERS6, CETN2, CFAP184, CFAP20, CFAP210, CFAP43, CFAP69, CFAP70, CFAP96, CFL1, CFLAR, CGB7, CGGBP1, CGRRF1, CHAF1A, CHCHD10, CHCHD6, CHD2, CHD8, CHIT1, CHLSN, CHM, CHMP2A,
CHMP4A, CHMP4B, CHMP7, CHORDC1, CHP1, CHTF18, CHTF8, CIB2, CIC, CIDECP1, CIMIP5, CIP2A, CISD3, CISH, CKAP5, CKB, CKLF, CKLF-CMTM1, CKS1B, CLASP1, CLCN5, CLCN6, CLCN7, CLDN7, CLIC1,
CLIC4, CLIP1, CLK3, CLPB, CLPP, CLPSL2, CLPTM1, CLPX, CLSTN1, CLTC, CMTR1, CMTR2, CNEP1R1, CNGA1, CNOT1, CNOT4, CNPPD1, CNPY2, CNTLN, COBLL1, COG2, COG3, COG5, COG7, COIL,
COL12A1, COL27A1, COMMD1, COMMD10, COMMD2, COMMD4, COMMD5, COMMD9, COP1, COPE, COPS3, COPS5, COPS7A, COPS7B, COPZ1, COQ10A, COQ2, COQ5, COQ7, COQ7-DT, CORO1A, COX10, COX10-DT, COX11, COX19,
COX4I1, COX6A1, COX6B1, COX7A2L, COX7C, COX8A, COXFA4L3, CP, CPAMD8, CPEB2, CPEB2-DT, CPEB4, CPNE8, CPOX, CPPED1, CPSF2, CPSF3, CRACR2B, CRADD, CRAMP1, CREB3L2, CREB3L2-AS1, CREBL2, CREBRF, CREM,
CROCCP2, CROCCP3, CRTC2, CRY1, CRY2, CRYBB2P1, CRYBG1, CSF1, CSGALNACT1-AS1, CSNK1D, CSNK1E, CSNK1G1, CSNK2A1, CSPP1, CSTPP1, CT75, CTCF, CTDNEP1, CTDP1, CTDSP2, CTNNA1, CTNNA1-AS1, CTNNB1, CTNNBL1, CTNND1,
CTPS1, CTR9, CTSB, CTSC, CTTN, CUEDC1, CUL2, CUL3, CUL4A, CWC25, CXCL2, CYB561A3, CYB561D1, CYB561D2, CYB5R4, CYB5R5, CYCS, CYP2R1, CYP2S1, CYP4F12, CYP4F3, CYP51A1, CYP51A1-AS1, CYREN, CYSRT1,
CYTH2, CYTIP, CZIB, CZIB-DT, DAB2IP, DACT3, DACT3-AS1, DANCR, DAP3, DAPK3, DARS2, DAZAP2, DBI, DCAF12, DCAF15, DCAF16, DCAF7, DCP1A, DCP1B, DCPH1, DCTN1, DCTN4, DCUN1D3, DCUN1D4, DCXR,
DCXR-DT, DDA1, DDOST, DDX10, DDX19B, DDX21, DDX27, DDX3X, DDX41, DDX43, DDX49, DDX50, DDX51, DDX55, DECR1, DEDD2, DELE1, DENND1B, DENND2B, DENND3, DENND3-AS1, DENND4A, DENND5B-AS1, DENND6A, DENND6A-DT,
DEPDC7, DERL3, DESI2, DGAT2, DGAT2-DT, DGCR6L, DGCR8, DGKH, DGKZ, DGLUCY, DGUOK, DHDDS, DHODH, DHPS, DHRS1, DHRS4, DHRS4-AS1, DHRS4L1, DHX16, DHX34, DHX38, DHX8, DIAPH1, DIAPH1-AS1, DIAPH3,
DIP2A, DIP2B, DIS3, DIXDC1, DKC1, DKKL1, DLC1, DLD, DLG4, DLL1, DLST, DMAC2L, DMAP1, DMRT2, DMTF1, DMTF1-AS1, DMXL2, DNA2, DNAAF10, DNAAF11, DNAAF19, DNAAF3, DNAH6, DNAI1, DNAI3,
DNAI7, DNAJB1, DNAJB12, DNAJB9, DNAJC14, DNAJC16, DNAJC19, DNAJC21, DNAJC28, DNAL1, DNM2, DNMBP, DNMT1, DNTTIP2, DOHH, DOLK, DOLPP1, DONSON, DPCD, DPH2, DPM1, DPP8, DPP9, DPY19L3, DPY19L3-DT,
DRC10, DRC2, DRC3, DRC9, DRG1, DSCC1, DSE, DTD1, DTNB, DTWD1, DTWD2, DTX4, DUS1L, DUS3L, DUSP10, DUSP11, DUSP12, DUSP19, DUSP23, DYNC1I2, DYNC2I1, DYNC2I2, DYNLT1, DYNLT3, DYRK1A,
DYRK2, DZIP3, E2F3, E2F5, E2F6, E4F1, EAF2, EARS2, EBPL, ECH1, ECHDC1, ECI1, ECPAS, EDEM2, EDRF1, EDRF1-DT, EEA1, EED, EEF1A1, EEF1AKMT3, EEF1E1, EEF1G, EEF2, EEPD1, EFEMP2,
EFHB, EFHC1, EFHD1, EFR3B, EFTUD2, EGR1, EGR3, EHBP1, EHD1, EHD2, EID1, EIF2AK3, EIF2AK3-DT, EIF2AK4, EIF2B2, EIF2B3, EIF2B4, EIF2S1, EIF3E, EIF3F, EIF3H, EIF3K, EIF4A3, EIF4EBP2, EIF4EBP3,
EIF4H, EIF6, ELAC2, ELF1, ELMO2, ELMO3, ELOVL1, ELOVL5, ELP3, ELP4, ELP5, ELP6, EMC1, EMC1-AS1, EMC6, EMC8, EMD, EMG1, EMG1-1, EML2, EML6, EMSY, EMSY-DT, ENC1, ENHO,
ENOX2, ENPP1, ENPP3, ENSA, ENSG00000004866, ENSG00000100101, ENSG00000105793, ENSG00000111780, ENSG00000120709, ENSG00000141979, ENSG00000144455, ENSG00000144785, ENSG00000146147, ENSG00000152926, ENSG00000158169, ENSG00000159239, ENSG00000167774, ENSG00000168852, ENSG00000169093, ENSG00000180071, ENSG00000181135, ENSG00000186184, ENSG00000186301, ENSG00000196096, ENSG00000196741,
ENSG00000197099, ENSG00000197182, ENSG00000198106, ENSG00000200084, ENSG00000203321, ENSG00000203546, ENSG00000204860, ENSG00000205361, ENSG00000205534, ENSG00000206828, ENSG00000213160, ENSG00000213904, ENSG00000214439, ENSG00000214900, ENSG00000215067, ENSG00000215447, ENSG00000217159, ENSG00000219993, ENSG00000220412, ENSG00000223473, ENSG00000223635, ENSG00000223653, ENSG00000223797, ENSG00000224157, ENSG00000224311,
ENSG00000224322, ENSG00000224467, ENSG00000224647, ENSG00000224897, ENSG00000225521, ENSG00000226856, ENSG00000226864, ENSG00000227038, ENSG00000227543, ENSG00000227790, ENSG00000228015, ENSG00000228274, ENSG00000228432, ENSG00000228481, ENSG00000228737, ENSG00000229582, ENSG00000229862, ENSG00000230530, ENSG00000231170, ENSG00000231770, ENSG00000231802, ENSG00000232098, ENSG00000232874, ENSG00000233246, ENSG00000233396,
ENSG00000233797, ENSG00000233806, ENSG00000235021, ENSG00000235084, ENSG00000235214, ENSG00000235354, ENSG00000235647, ENSG00000235790, ENSG00000235924, ENSG00000236021, ENSG00000236056, ENSG00000236153, ENSG00000236514, ENSG00000237054, ENSG00000237301, ENSG00000237436, ENSG00000237945, ENSG00000239911, ENSG00000239969, ENSG00000240050, ENSG00000242242, ENSG00000244573, ENSG00000245322, ENSG00000245552, ENSG00000245750,
ENSG00000245910, ENSG00000245958, ENSG00000246560, ENSG00000248101, ENSG00000248121, ENSG00000248161, ENSG00000248846, ENSG00000249085, ENSG00000249240, ENSG00000249262, ENSG00000249898, ENSG00000250299, ENSG00000250522, ENSG00000250629, ENSG00000250770, ENSG00000250938, ENSG00000251131, ENSG00000251209, ENSG00000251298, ENSG00000253552, ENSG00000253603, ENSG00000254483, ENSG00000254635, ENSG00000254791, ENSG00000254860,
ENSG00000254929, ENSG00000255045, ENSG00000255104, ENSG00000255139, ENSG00000255198, ENSG00000255254, ENSG00000255513, ENSG00000255585, ENSG00000255835, ENSG00000255921, ENSG00000255992, ENSG00000256100, ENSG00000256407, ENSG00000256646, ENSG00000256861, ENSG00000256950, ENSG00000257052, ENSG00000257252, ENSG00000257489, ENSG00000257800, ENSG00000257921, ENSG00000258311, ENSG00000258457, ENSG00000258653, ENSG00000258658,
ENSG00000258728, ENSG00000258924, ENSG00000259066, ENSG00000259132, ENSG00000259242, ENSG00000259319, ENSG00000259354, ENSG00000259641, ENSG00000259784, ENSG00000259843, ENSG00000260282, ENSG00000260342, ENSG00000260493, ENSG00000260519, ENSG00000260526, ENSG00000260565, ENSG00000260729, ENSG00000260735, ENSG00000260774, ENSG00000260927, ENSG00000261002, ENSG00000261067, ENSG00000261071, ENSG00000261242, ENSG00000261514,
ENSG00000261717, ENSG00000261884, ENSG00000261886, ENSG00000262001, ENSG00000262352, ENSG00000262633, ENSG00000262879, ENSG00000264187, ENSG00000264920, ENSG00000265342, ENSG00000265818, ENSG00000267002, ENSG00000267110, ENSG00000267239, ENSG00000267321, ENSG00000267334, ENSG00000267340, ENSG00000267395, ENSG00000267676, ENSG00000268061, ENSG00000268186, ENSG00000268400, ENSG00000268790, ENSG00000268889, ENSG00000269476,
ENSG00000269859, ENSG00000269961, ENSG00000270024, ENSG00000270177, ENSG00000270269, ENSG00000270607, ENSG00000270673, ENSG00000271002, ENSG00000271040, ENSG00000271443, ENSG00000271727, ENSG00000271888, ENSG00000272081, ENSG00000272104, ENSG00000272162, ENSG00000272195, ENSG00000272205, ENSG00000272273, ENSG00000272524, ENSG00000272556, ENSG00000272645, ENSG00000272647, ENSG00000272662, ENSG00000272663, ENSG00000272693,
ENSG00000272762, ENSG00000272772, ENSG00000272822, ENSG00000272888, ENSG00000273155, ENSG00000273184, ENSG00000273340, ENSG00000273345, ENSG00000273571, ENSG00000273596, ENSG00000273734, ENSG00000274259, ENSG00000274396, ENSG00000274864, ENSG00000275198, ENSG00000275294, ENSG00000275645, ENSG00000276302, ENSG00000276771, ENSG00000276958, ENSG00000277460, ENSG00000277694, ENSG00000279259, ENSG00000279283, ENSG00000279407,
ENSG00000279691, ENSG00000279708, ENSG00000279753, ENSG00000279799, ENSG00000279840, ENSG00000279865, ENSG00000279886, ENSG00000279988, ENSG00000280032, ENSG00000280129, ENSG00000280161, ENSG00000280367, ENSG00000280426, ENSG00000280440, ENSG00000280530, ENSG00000280607, ENSG00000282988, ENSG00000282996, ENSG00000283189, ENSG00000283299, ENSG00000283563, ENSG00000283635, ENTPD1-AS1, ENTR1, EOLA1,
EOLA1-DT, EOLA2, EOLA2-DT, EP300, EPB41L4B, EPCIP-AS1, EPHA3, EPHB4, EPN1, EPS8, EPS8L3, ERAL1, ERAP1, ERBIN, ERCC1, ERCC2, ERCC5, ERCC6L2, ERCC6L2-AS1, EREG, ERGIC2, ERI1, ERI2, ERLIN2, ERP29,
ERV3-1, ESCO2, ESR2, ESRP2, ESRRA, ESS2, ESYT2, ETF1, ETFA, ETFRF1, ETHE1, ETS2, ETV5, ETV6, EWSR1, EXD1, EXD3, EXO1, EXOC2, EXOC4, EXOC6B, EXOC8, EXOSC1, EXOSC2, EXOSC3,
EXOSC4, EXOSC5, EXOSC8, EXOSC9, FAAP24, FAF1, FAHD1, FAM107B, FAM110A, FAM117A, FAM117B, FAM120A, FAM120AOS, FAM131A, FAM131B-AS2, FAM135A, FAM156A, FAM168A, FAM187A, FAM204A, FAM219A, FAM21EP, FAM220A, FAM222A-AS1, FAM222B,
FAM227B, FAM47E, FAM81A, FANCA, FANCD2, FANCI, FANK1, FAR1, FAR2-AS1, FARSA, FASTKD2, FASTKD3, FASTKD5, FAT3, FBRS, FBXL16, FBXL17, FBXL18, FBXL19, FBXL5, FBXL9P, FBXO16, FBXO22, FBXO24, FBXO25,
FBXO33, FBXO34, FBXO34-AS1, FBXO45, FBXO5, FBXO6, FBXW8, FCHO1, FCHO2, FDPS, FDXR, FEM1A, FERMT2, FEZ2, FGD4, FGD5-AS1, FGD6, FGFR4, FIGNL1, FKBP15, FKBPL, FLAD1, FLCN, FLJ33534, FLOT1,
FLYWCH2, FMN1, FMNL2, FMNL3, FNBP4, FNDC3B, FNTA, FNTB, FO704657.1, FOS, FOSL1, FOSL2, FOSL2-AS1, FOXA3, FOXD1, FOXD3, FOXD3-AS1, FOXM1, FOXN2, FOXN3, FOXRED1, FRG1, FRG1-DT, FRMD5, FRMD6,
FRS2, FRY, FRYL, FSIP1, FSTL3, FTO, FUT4, FXR1, FXR2, FXYD5, FYN, FYRD1, FZD1, FZD9, FZR1, G2E3, G3BP2, G6PC3, GAK, GALE, GALNT12, GALNTL5, GALT, GANC, GARNL3,
GAS2L3, GATAD2A, GATB, GATM, GBA1, GBF1, GCC1, GCDH, GDAP2, GDF15, GEMIN6, GET3, GET4, GFER, GFM1, GFOD2, GGA3, GGPS1, GHDC, GHET1, GHRHR, GID4, GID8, GIGYF2, GIHCG,
GIN1, GINS1, GINS2, GINS3, GIPC1, GLCCI1, GLG1, GLI3, GLIPR1L2, GLMP, GLO1, GLRX, GLRX5, GLYCTK, GLYR1, GMDS, GMEB1, GMNN, GMPPA, GNA12, GNAL, GNB2, GNL1, GNPNAT1, GNS,
GOLGA3, GOLGA5, GOLGA7, GOLIM4, GOLPH3L, GOLT1B, GON4L, GORAB, GORAB-AS1, GORASP1, GOSR2, GOT2, GPA33, GPALPP1, GPAM, GPAT3, GPATCH11, GPATCH2L, GPATCH3, GPATCH4, GPATCH8, GPBP1, GPHRA, GPI, GPN1,
GPN2, GPN3, GPNMB, GPR108, GPR137C, GPRASP3, GPRC5C, GPRC5D-AS1, GPX1, GRAMD1A, GRB2, GRHPR, GRIK4, GRK6, GRN, GSK3A, GSTCD, GSTO1, GSTO2, GTF2A1, GTF2B, GTF2H1, GTF2H4, GTF2H5, GTF2IP12,
GTF2IRD1P1, GTF3C1, GTF3C2, GTF3C2-AS2, GTF3C6, GTPBP1, GTPBP2, GTPBP3, GTPBP6, GTSE1, GTSE1-DT, GUCY2C, GUSBP11, GVQW3, GXYLT1, GZF1, H1-9P, H2AC17, H2AC7, H2AX, H2AZ1, H2BC17, H2BC7, H3-3B, H3C1,
H3C12, H4C1, H4C8, HACD1, HACD3, HACL1, HACL2, HADH, HADHA, HADHB, HAGH, HAPLN2, HARS1, HARS2, HASPIN, HAUS2, HAUS5, HAUS5-DT, HAUS6, HAUS8, HAX1, HBP1, HCP5, HDGF, HEATR3,
HEATR5B, HEBP2, HECA, HECTD1, HECTD4, HEG1, HELQ, HEMK1, HEMK2, HEPH, HERC1, HERC4, HERC5, HERPUD2, HERPUD2-AS1, HES6, HEXA, HEXA-AS1, HIBADH, HIF1AN, HIGD2A, HIGD2B, HIKESHI, HILPDA, HILPDA-AS1,
HINT1, HINT2, HIP1, HIPK1, HIPK1-AS1, HIRIP3, HIVEP3, HJURP, HLA-DMA, HLA-E, HLA-F-AS1, HLCS, HM13, HMBOX1, HMBS, HMCES, HMGCL, HMGCR, HMOX1, HMOX2, HNF4A, HNMT, HNRNPA2B1, HNRNPAB, HNRNPC,
HNRNPL, HNRNPUL1, HOMER1, HOOK2, HOTAIRM1, HOXA-AS3, HOXA9, HOXB3, HOXB6, HOXB9, HOXC-AS2, HPS4, HPS5, HRH1, HSBP1, HSD11B1L, HSD11B2, HSD17B11, HSD17B12, HSD17B4, HSF2, HSPA14, HSPA1A, HSPA1L, HSPA4,
HSPA9, HSPB6, HSPBP1, HSPD1, HSPE1, HSPE1-MOB4, HTT, HTT-AS, HUS1, HYAL2, HYCC1, IARS1, ICAM3, ICMT, ICMT-DT, ID2, ID2-AS1, IDH1, IDH3G, IER2, IER3, IER5, IFI6, IFNAR1, IFT140,
IFT46, IFT52, IFT56, IFT70B, IFTAP, IGF1R, IK, IKZF5, IL10RA, IL1B, IL1R2, IL23A, IL5RA, ILF2, ILRUN, IMMP1L, IMPDH2, INAVA, ING2, INIP, INKA1, INKA2, INO80B, INO80B-WBP1, INO80E,
INPP5B, INPP5F, INSIG2, INTS12, INTS14, INTS2, INTS4, INTS6, INTS6-AS1, INTS8, INTS9, IP6K2, IPO11, IPO4, IPO8, IQANK1, IQCB1, IQCH-AS1, IQCK, IQGAP3, IQUB, IREB2, IRF2BP1, IRGQ, ISG15,
ISG20L2, ISL2, IST1, ITGA7, ITGAE, ITGAV, ITGB1, ITGB1-DT, ITGB1BP1, ITPK1, JAGN1, JARID2, JDP2, JMY, JPT1, JSRP1, KANK3, KANSL2, KANSL3, KAT5, KAT6A, KAT7, KAT8, KATNA1, KATNB1,
KATNBL1, KAZALD1, KBTBD4, KCNAB2, KCNC3, KCNIP2, KCNK1, KCNK6, KCNQ1OT1, KCTD14, KCTD15, KCTD3, KCTD7, KCTD9, KDM1A, KDM2B, KDM4B, KDM5C, KDM5D, KDM8, KDSR, KHDC4, KHDRBS1, KHDRBS3, KIAA0040
